# CALML5

Organism: Homo sapiens
Source: miEAA, miRTarBase mature

microRNAs (2):
- hsa-miR-9-5p
- hsa-miR-335-5p
